# Ppp1r21

Organism: Mus musculus
Source: miEAA, miRTarBase mature

microRNAs (2):
- mmu-miR-17-5p
- mmu-miR-301b-3p
